# GO0071569 protein ufmylation

Organism: Mus musculus
Source: miEAA, miRWalk GO mature

microRNAs (2):
- mmu-miR-15a-5p
- mmu-miR-9-5p
